GO term: somatic motor neuron differentiation
Species: Rattus norvegicus
Database: Gene Ontology annotations
Description: The process in which neuroepithelial cells in the neural tube acquire specialized structural and/or functional features of somatic motor neurons. Somatic motor neurons innervate skeletal muscle targets and are responsible for transmission of motor impulses from the brain to the periphery. Differentiation includes the processes involved in commitment of a cell to a specific fate.
Identifier: GO:0021523
Parent terms: is a spinal cord motor neuron differentiation
Child terms with annotated genes: lateral motor column neuron differentiation (3); medial motor column neuron differentiation (2)
Aspect: biological process
Evidence codes: ISO sequence orthology

Genes annotated directly (3):
- Cln8 (CLN8, transmembrane ER and ERGIC protein): acts upstream of or within, ISO
- Phox2a (paired-like homeobox 2a): acts upstream of or within, ISO
- Tctn1 (tectonic family member 1): acts upstream of or within, ISO

Further genes annotated to more specific terms (5):
Arhgap36, Lhx4, Akt1, Lhx3, Shh
